Disease: Caroli disease
Species: Xenopus tropicalis
Database: Alliance of Genome Resources disease annotations
Description: A bile duct disease that is characterized by abnormal dilatation of the intrahepatic bile ducts.
Identifier: DOID:0050876
Synonyms: Caroli's disease; Carolis Disease
Parent terms: is a ciliopathy; is a choledochal cyst
Evidence codes: IEA electronic annotation

Associated genes (1):
- wdr19 (WD repeat domain 19): implicated via orthology, IEA based on WDR19 (Hsa)
